# Stem memory T cell, Undefined

Organism: Homo sapiens
Source: CellMarker 2.0
Tissue: Undefined
Condition: normal

Marker genes (5):
- CCR7 (C-C motif chemokine receptor 7): review (PMID 32839203)
- FAS (Fas cell surface death receptor): reported as CD95; review (PMID 32839203)
- IL-15Rb: review (PMID 32839203)
- ITGAL (integrin subunit alpha L): reported as LFA-1; review (PMID 32839203)
- SELL (selectin L): reported as CD62L; review (PMID 32839203)

Papers: Area under Immunosurveillance: Dedicated Roles of Memory CD8 T-Cell Subsets. Cold Spring Harbor perspectives in biology 2020 (PMID 32839203)
